Transcription factor: ZNF346 (zinc finger protein 346)
Species: Homo sapiens
Database: ChEA3 tissue library, cervix
Content: genes co-expressed with the factor in samples of this tissue

Co-expressed genes (300):
C19orf47, MAPDA, TRAIP, SMUG1, IPO9, DFFA, POLR3E, PANK1, RORC, NEK4, TBL1X, ADCK1, SETDB1, PLCD3, TRUB2, SLC35H1, AKT2, KIAA1549, EPS15L1, BEST3, CPSF7, CASP2, E2F2, MTFR1L, CHAF1A,
RP11-455G16.1, TRMT2B, COBL, SLC35E1, AMBRA1, PHF12, TOM1L1, KATNAL2, SLC35D4, TBC1D10B, NEDD4, GDPD1, WDR72, SMYD4, POGK, TCFL5, ACTR3B, AC008072.1, PMS2CL, RCCD1, RAD51D, TUBGCP4, ALDH7A1, SH2D4A, TAMM41,
RFWD3, GSG1, HOXC5, HM13, PANK4, DYM, GRIPAP1, NRF1, ZNF740, P4HTM, COG1, RFX5, SPECC1, AMD1P3, WDR76, VPS45, CAMKK2, GPATCH4, PYROXD2, CALM2P2, L2HGDH, AL023806.1, SLC27A5, SKP2, RNF8,
PLEKHB1, FAM186B, C8orf74, RBMX, SART3, FSIP2, RIC8B, WDR55, MSI2, ZNF526, UROS, MRPS30, ALDH5A1, RP11-163E9.1, AMT, PARN, RDH13, VPS4A, CEP104, SRCAP, BCAS3, AFG1L, AC004076.7, GNGT1, EXOSC2,
BLTP3A, CCDC125, RPRD2, CAP2P1, ORC1, ATP9B, LRRTM4, NBR2, UBAP1L, ASB3, GSE1, HOXC9, DMBX1, ZNF852, KIF15, RP11-823P9.3, MAML1, PHGDH, RFC5, POC1A, KCNAB3, CNOT1, NME6, NAA40, CTPS2,
BCAN, ASCC1, DNAJA3, RP11-501C14.7, PTCD2, POLR2J4, BBS1, CCDC142, GPD1, NLE1, DBNDD1, MOCOS, GID4, HHLA2, RIMKLA, AMER1, ZNF3, PFAS, METTL2B, GSTT1, VKORC1L1, PPARGC1B, GRAMD1B, GPD1L, HERC2P8,
DBF4B, C1orf50, NIT1, ZNF17, E2F5, YARS1, EXOC3, LARS2, GEMIN4, HERC2P5, MECR, RBSN, CDC6, TFF1, SRD5A1, HOXC8, MECP2, ZNF670-ZNF695, MCM4, DROSHA, ZNF239, PERM1, UGT1A1, ZSCAN12, ZNF250,
RP11-720N19.1, XPO7, C15orf62, EIF1P4, BOLA2P2, COA1, CELA3B, SIM2, XPO5, MACROD1, LCN12, NUDT13, RNF216, POLN, CHRNA3, SVOPL, ZNF609, TSPAN19, TFCP2, SFXN1, RPH3A, ANKRD61, RAC1P2, THEM4, ADARB1,
P2RX2, EXOSC7, COQ6, TTLL4, ASTN2, PRORY, POLG2, STC2, CTC-429P9.4, KCNK3, TTC7A, WFDC11, DNAAF8, OCRL, KIAA0825, FAM241A, SPATA12, ARNT, CSNK1D, BORCS5, CATSPER2, CFAP54, ZSCAN30, GCDH, HOXC6,
NCAPD3, NUP188, AC012512.1, ZNF415P1, DCAF13P2, OSBPL10, HOXC11, QSER1, DELE1, KANSL3, HTN1, RPUSD3, PDE6A, TIMELESS, TEAD1, UTP4, ADGB, MACROH2A1, TRIM24, SCMH1, RPL7L1P3, ACSBG2, POTEI, PI4KB, SDHA,
EXD3, AKAP5, AC138517.6, MCM10, CEP295NL, TRIM25, NRL, ACADSB, TKFC, TUBA5P, NDUFA9, DHX33, MCCC2, KPNA5, CRTC3, GEMIN5, NCAPH, RP11-603J24.7, ANKH, ASIP, RP11-175P13.3, TMEM253, RIC3, UCK2, ZNF142,
MAPK9, POLL, RP11-597M17.2, SCUBE3, PDE8B, METTL3, RP11-241M13.2, IL17RB, SNX18P12, WDPCP, C4orf36, TRABD2A, SUCLG2P4, GPR4, IGF2BP3, TUBB8P1, SOX13, IGHMBP2, CNOT10, RP11-288H12.3, COL28A1, POMT2, TRPV1, CDAN1, DUSP5P1
